GO term: negative regulation of DNA repair
Species: Canis lupus familiaris
Database: Gene Ontology annotations
Description: Any process that stops, prevents, or reduces the frequency, rate or extent of DNA repair.
Identifier: GO:0045738
Synonyms: down regulation of DNA repair; down-regulation of DNA repair; downregulation of DNA repair
Parent terms: is a regulation of DNA repair; is a negative regulation of response to stimulus; is a negative regulation of DNA metabolic process
Regulates: negatively regulates DNA repair
Child terms with annotated genes: negative regulation of double-strand break repair (28)
Aspect: biological process
Evidence codes: IEA electronic annotation

Genes annotated directly (1):
- RPS3 (ribosomal protein S3): involved in, IEA

Further genes annotated to more specific terms (28):
- RIF1 (replication timing regulatory factor 1)
- MAD2L2 (mitotic arrest deficient 2 like 2)
- PARPBP (PARP1 binding protein)
- ABL1 (ABL proto-oncogene 1, non-receptor tyrosine kinase)
- MAGEF1 (MAGE family member F1)
- MRE11 (MRE11 homolog, double strand break repair nuclease)
- RADX (RPA1 related single stranded DNA binding protein, X-linked)
- FBH1 (F-box DNA helicase 1)
- FANCB (FA complementation group B)
- RMI2 (RecQ mediated genome instability 2)
- CYREN (cell cycle regulator of NHEJ)
- FIRRM (FIGNL1 interacting regulator of recombination and mitosis)
- AUNIP (aurora kinase A and ninein interacting protein)
- TWIST1 (twist family bHLH transcription factor 1)
- OTUB2 (OTU deubiquitinase, ubiquitin aldehyde binding 2)
- POLQ (DNA polymerase theta)
- SENP3 (SUMO specific peptidase 3)
- KLHL15 (kelch like family member 15)
- SMCHD1 (structural maintenance of chromosomes flexible hinge domain containing 1)
- UBQLN4 (ubiquilin 4)
- FIGNL1 (fidgetin like 1)
- CGAS (cyclic GMP-AMP synthase)
- HELB (DNA helicase B)
- OTUB1 (OTU deubiquitinase, ubiquitin aldehyde binding 1)
- PLK1 (polo like kinase 1)
- SHLD1 (shieldin complex subunit 1)
- RNF169 (ring finger protein 169)
- TP53BP1 (tumor protein p53 binding protein 1)
